Organism: Bos taurus
Source: Gene Ontology annotations
Aspect: molecular function
Evidence codes: IEA electronic annotation; ISS sequence or structural similarity

Genes annotated directly (4):
- PRMT7 (protein arginine methyltransferase 7): enables, ISS; IEA
- PRMT6 (protein arginine methyltransferase 6): enables, ISS; IEA
- PRMT3 (protein arginine methyltransferase 3): enables, IEA
- PRMT5 (protein arginine methyltransferase 5): enables, IEA; ISS

GO term: histone H4R3 methyltransferase activity
Catalysis of the reaction: S-adenosyl-L-methionine + (histone H4)-arginine (position 3) = S-adenosyl-L-homocysteine + (histone H4)-N-methyl-arginine (position 3). This reaction is the addition of a methyl group to the arginine residue at position 3 of histone H4, producing histone H4R3me.
Identifier: GO:0044020
Synonyms: histone H4KR3 methylation; histone H4R3 arginine methylase activity; histone methylase activity (H4-R3 specific); histone methyltransferase activity (H4-R3 specific); histone-arginine N-methyltransferase activity (H4-R3 specific)
Parent terms: is a protein-arginine N-methyltransferase activity; is a histone H4 methyltransferase activity
